Familial Eosinophilia
Homo sapiens, Harmonizome dataset DisGeNET Gene-Disease Associations

Link: https://www.disgenet.org/browser/0/1/0/C0272192
Set type: disease
Association: gene-disease associations curated from genetic association studies
Measurement: genetic association by data aggregation from genome-wide association and other genetic association studies

Genes (10):
CCL11 CCL24 CRP CYBA IL5 IL6 NDUFS1 NDUFS2 RNASE2 TNF
